microRNA set: Ago1
Species: Mus musculus
Database: miEAA, miRTarBase mature

microRNAs (13):
mmu-miR-544-5p mmu-miR-677-5p mmu-miR-3064-5p mmu-miR-149-5p mmu-miR-3083-5p mmu-miR-1264-3p mmu-miR-297a-5p mmu-miR-1955-3p mmu-miR-340-5p mmu-miR-672-5p mmu-miR-3085-3p mmu-miR-3473b mmu-miR-223-3p
